Organism: Homo sapiens
Source: miEAA, TransmiR Transcription factors precursor

microRNAs (1):
- hsa-mir-222

microRNA set: F2
